microRNA set: RP11-285M22.1
Species: Homo sapiens
Database: miEAA, NPInter mature

microRNAs (3):
- hsa-miR-374b-3p
- hsa-miR-486-3p
- hsa-miR-374a-3p
